Mitochondrial Complex II Deficiency
Homo sapiens, DisGeNET, curated associations

UMLS: C1855008
Class: Disease or Syndrome

Associated genes (4):
- SDHD (succinate dehydrogenase complex subunit D): score 0.72; CTD, GENOMICS_ENGLAND, ORPHANET, UNIPROT; 3 papers
- SDHA (succinate dehydrogenase complex flavoprotein subunit A): score 0.70; CTD, GENOMICS_ENGLAND, ORPHANET, UNIPROT; 4 papers
- SDHAF1 (succinate dehydrogenase complex assembly factor 1): score 0.70; CTD, GENOMICS_ENGLAND, ORPHANET, UNIPROT; 6 papers
- SDHB (succinate dehydrogenase complex iron sulfur subunit B): score 0.33; ORPHANET; 1 papers
